microRNA set: PLA2G16
Species: Homo sapiens
Database: miEAA, NPInter mature

microRNAs (33):
- hsa-miR-1251-5p
- hsa-miR-126-3p
- hsa-miR-1264
- hsa-miR-1282
- hsa-miR-1283
- hsa-miR-129-2-3p
- hsa-miR-136-3p
- hsa-miR-142-3p
- hsa-miR-19a-3p
- hsa-miR-19b-1-5p
- hsa-miR-19b-2-5p
- hsa-miR-2052
- hsa-miR-224-3p
- hsa-miR-26a-1-3p
- hsa-miR-26a-2-3p
- hsa-miR-3142
- hsa-miR-3171
- hsa-miR-3182
- hsa-miR-340-3p
- hsa-miR-34b-3p
- hsa-miR-4251
- hsa-miR-4287
- hsa-miR-513b-5p
- hsa-miR-517-5p
- hsa-miR-532-3p
- hsa-miR-548c-3p
- hsa-miR-548p
- hsa-miR-551b-3p
- hsa-miR-5590-3p
- hsa-miR-568
- hsa-miR-590-3p
- hsa-miR-630
- hsa-miR-642a-5p
